Organism: Homo sapiens
Source: miEAA, miRPathDB GO Biological process mature

microRNAs (29):
hsa-miR-378e hsa-miR-92a-3p hsa-miR-4272 hsa-miR-15a-5p hsa-miR-30a-3p hsa-miR-218-5p hsa-miR-378c hsa-miR-186-5p hsa-miR-378h hsa-miR-378i hsa-miR-422a hsa-miR-424-5p hsa-miR-548n hsa-miR-378b hsa-miR-503-5p hsa-miR-6838-5p hsa-miR-551b-5p hsa-miR-378a-3p hsa-miR-497-5p hsa-miR-1296-5p hsa-miR-625-3p hsa-miR-1-3p hsa-miR-15b-5p hsa-miR-4638-3p hsa-miR-378f
hsa-miR-324-3p hsa-miR-615-3p hsa-miR-877-3p hsa-miR-378d

microRNA set: regulation of mRNA splicing via spliceosome
